Organism: Homo sapiens
Source: Harmonizome dataset TargetScan Predicted Conserved microRNA Targets
Set type: microRNA
Association: target gene-microRNA associations predicted using conserved miRNA seed sequences
Measurement: association by computational motif search

Genes (110):
CAMK2G ZC3H18 GIGYF1 LAT GABRB2 UPF3B TAOK3 NCOA1 EXOC5 SECISBP2L CHD1 CPEB2 GRIPAP1 MOSPD2 FAM3C MAGED2 MAP3K3 AFF3 PKDCC CBLL1 ATP8A2 SORL1 ZFHX4 LMO4 SMURF1
TBX15 RNF208 KCTD4 ARK2C CLVS1 CNOT2 HAPLN1 ATF7IP2 ARNT ABCC1 ARMC8 PALM2AKAP2 DPYSL2 ZBTB44 TCAIM SSR3 SEMA4D QTMAN MIER1 PITPNM3 SMG5 OTUD5 NIPBL ZDHHC22 CRY2
NFIX KALRN KMT2D PTGFRN NR1I2 FBXL19 SMARCA5 ATP6V1G1 ZNF609 HIF3A ZC3H7B SESN2 ADGRB1 CAPN12 PLAGL2 JUND TSPAN33 MOCS1 DUSP15 ARID2 STX1A NHSL1 TRABD2B CSNK1G1 SOX12
MLEC RCC1 C3orf70 MSI1 RIMS4 DVL3 FOXP2 RBM8A TBC1D20 DAGLA NOVA1 INSYN2A KPNA4 WBP1L KPNA1 C1orf21 FHIP2B PTPN14 CCNT2 QSER1 PCNX1 ADCY1 FRMPD4 SOCS7 ADGRL1
APBB2 RORA RRP15 WASF2 ASB6 ARHGAP26 CLYBL ENDOD1 TNNI1 LMX1B

Gene list: hsa-miR-604
microRNA 604. microRNAs (miRNAs) are short (20-24 nt) non-coding RNAs that are involved in post-transcriptional regulation of gene expression in multicellular organisms by affecting both the stability and translation of mRNAs. miRNAs are transcribed by RNA polymerase II as part of capped and polyadenylated primary transcripts (pri-miRNAs) that can be either protein-coding or non-coding. The primary transcript is cleaved by the Drosha ribonuclease III enzyme to produce an approximately 70-nt stem-loop precursor miRNA (pre-miRNA), which is further cleaved by the cytoplasmic Dicer ribonuclease to generate the mature miRNA and antisense miRNA star (miRNA*) products. The mature miRNA is incorporated into a RNA-induced silencing complex (RISC), which recognizes target mRNAs through imperfect base pairing with the miRNA and most commonly results in translational inhibition or destabilization of the target mRNA. The RefSeq represents the predicted microRNA stem-loop. [provided by RefSeq, Sep 2009] (NCBI Entrez Gene Database, 693189)
Link: http://www.targetscan.org/cgi-bin/targetscan/vert_70/targetscan.cgi?mirg=hsa-miR-604
